microRNA set: IPO9-AS1
Species: Homo sapiens
Database: miEAA, NPInter precursor

microRNAs (1):
- hsa-mir-107
